Gene list: Spotted fever
Species: Homo sapiens
Database: Enrichr library Rare Diseases AutoRIF Gene Lists
Set type: genes associated with a disease
Resource: https://amp.pharm.mssm.edu/geneshot/

Genes (186):
MIP, ADAMTS13, GAL, RAC2, LAT, FGFR1, RARA, CASP3, HRC, CXCL10, F3, XRCC6, CFP, F8, OAS1, CIC, CPM, TAP1, VWF, BOLL, CAD, RPE, CXCR3, REN, TLE5,
VDAC1, AFM, FOXP3, ISG15, NUCLEOLIN, SRI, PTS, CD80, APC, ASL, TG, F2, REL, CX3CL1, ICMT, TDH, TBP, MX1, F9, IRF1, TIRAP, ARPC4, STAR, CD46, IL10,
RIN2, TLR4, NODAL, CPB1, CD99, RP2, AIP, CASP1, TTPA, HAVCR2, IRF7, OSCAR, FAS, VAPB, CD68, MAPDA, POR, TAT, C6, CORIN, MIF, ARF1, IRS4, SOD1, DDT,
CD4, PTGS2, ADM, TPM3, ARF6, CD86, PRF1, PALM, PGF, HMOX1, CXCL9, KIT, RHO, TF, STAT1, SMAD3, TYR, TNF, TLR2, CHUK, GAN, UNG, BCR, NFKBIA, POLE,
IRF9, CDC42, SP2, MAL, CD14, CASP9, VCL, SACS, TANK, GPI, CDK8, RPA4, CRP, BAMBI, CHAD, CD38, ARPC2, LARS1, GDA, DNAJB2, INS, IVD, C3, CD69, ITCH,
PAH, BID, BAD, BAX, RAC1, LEP, ARC, IKBKE, PTGS1, ARPC5, SERPINA5, SF1, TERT, ITGAX, GPT, MYD88, DKK1, INHA, SRC, IKBKB, SOCS1, APOB, CASP8, NOTCH1, RECK,
MARS1, BIRC3, SCAI, E2F2, SMAD2, RELA, CCL5, BMF, MAF, CCL2, MARCO, KY, ZAN, CD40, CD28, IL17C, CPE, IL15, ACTN2, HP, ISG20, SARS1, G6PD, USP18, ICAM1,
BORA, SOD2, ARPC3, ARSI, GBP1, PARVA, MSN, OMP, ANG, IL1RN, CBL
